GO term: regulation of fibrinolysis
Species: Mus musculus
Database: Gene Ontology annotations
Description: Any process that modulates the frequency, rate or extent of fibrinolysis, an ongoing process that solubilizes fibrin, resulting in the removal of small blood clots.
Identifier: GO:0051917
Parent terms: is a regulation of blood coagulation
Regulates: regulates fibrinolysis
Child terms with annotated genes: negative regulation of fibrinolysis (10); positive regulation of fibrinolysis (4)
Aspect: biological process
Evidence codes: IEA electronic annotation; ISO sequence orthology; NAS non-traceable author statement

Genes annotated directly (3):
- Apoh (apolipoprotein H): involved in, IEA; ISO
- Plau (plasminogen activator, urokinase): involved in, NAS PMID:3920216
- Plaur (plasminogen activator, urokinase receptor): involved in, NAS PMID:3920216

Complexes and other annotated entities (1):
- uPA-uPAR complex: involved in, NAS PMID:3920216

Further genes annotated to more specific terms (11):
Cpb2, F11, F12, Hrg, Klkb1, Plat, Plg, Serpine1, Serpinf2, Thbs1, Vtn
